Organism: Canis lupus familiaris
Source: Gene Ontology annotations
Aspect: cellular component
Evidence codes: IBA biological aspect of ancestor; IEA electronic annotation

Genes annotated directly (1):
- DNAAF8: is active in, IBA | located in, IEA

Genes annotated directly: located in, IEA (12):
DNAAF10, DNAAF2, DNAAF3, DNAAF4, DNAI1, DNAI4, RUVBL1, RUVBL2, SPAG1, STIP1, WDR18, ZMYND10

GO term: dynein axonemal particle
An aggregation of axonemal dyneins, their specific assembly factors, and broadly-acting chaperones that is located in the cytoplasm.
Identifier: GO:0120293
Parent terms: is a intracellular membraneless organelle; part of cytoplasm
